Drugs and their targets in the Therapeutic Target Database (DSigDB)
Organism: Homo sapiens

demethylzeylasterone: inhibitor of TOP2A, TOP2B
LEVOFLOXACIN: multitarget of TOP2A, TOP2B; inhibitor of TOP2A, TOP2B; drug s of TOP2A, TOP2B
Losoxantrone: inhibitor of TOP2A, TOP2B
Pumiliotoxin 251D: inhibitor of TOP2A, TOP2B
podophyllotoxin: inhibitor of TOP2A, TOP2B
ofloxacin: inhibitor of TOP2A, TOP2B; drug s of TOP2A, TOP2B
Garenoxacin: inhibitor of TOP2A, TOP2B; drug s of TOP2A, TOP2B
norfloxacin: inhibitor of TOP2A, TOP2B; drug s of TOP2A, TOP2B
IDARUBICIN: inhibitor of TOP2A, TOP2B; drug s of TOP2A, TOP2B
amsacrine: inhibitor of TOP2A, TOP2B; drug s of TOP2A, TOP2B
Valstar: inhibitor of TOP2A, TOP2B; drug s of TOP2A, TOP2B
AGN-PC-07ZEC2: inhibitor of TOP2A, TOP2B
AGN-PC-07ZE9C: inhibitor of TOP2A, TOP2B
AGN-PC-03GLYU: inhibitor of TOP2A, TOP2B
Dhaq diacetate: inhibitor of TOP2A, TOP2B; drug s of TOP2A, TOP2B
Piroxantrone: inhibitor of TOP2A, TOP2B
AGN-PC-0809YT: inhibitor of TOP2A, TOP2B
moxifloxacin: multitarget of TOP2A, TOP2B; inhibitor of TOP2A, TOP2B; drug s of TOP2A, TOP2B
ROSOXACIN: inhibitor of TOP2A, TOP2B; drug s of TOP2A, TOP2B
CHEMBL1097706: inhibitor of TOP2A, TOP2B
Ro-23-9424: inhibitor of TOP2A, TOP2B
4'-Demethylepipodophyllotoxin: inhibitor of TOP2A, TOP2B
oxolinic acid: drug s of TRPV1; blocker of TRPV1; inhibitor of TOP2A, TOP2B
nalidixic acid: inhibitor of TOP2A, TOP2B; drug s of TOP2A, TOP2B
Fagarsterol: inhibitor of TOP2A, TOP2B
Trovafloxacin: inhibitor of TOP2A, TOP2B; drug s of TOP2A, TOP2B
LUCANTHONE: inhibitor of TOP2A, TOP2B; drug s of TOP2A, TOP2B
AGN-PC-080QNU: inhibitor of TOP2A, TOP2B
Clorobiocin: inhibitor of TOP2A, TOP2B
lomefloxacin: inhibitor of TOP2A, TOP2B; drug s of TOP2A, TOP2B
teniposide: inhibitor of TOP2A, TOP2B; drug s of TOP2A, TOP2B
AGN-PC-07ZEC1: inhibitor of TOP2A, TOP2B
Gatifloxacin: multitarget of TOP2A, TOP2B; inhibitor of TOP2A, TOP2B; drug s of TOP2A, TOP2B
sparfloxacin: multitarget of TOP2A, TOP2B; inhibitor of TOP2A, TOP2B; drug s of TOP2A, TOP2B
Epirubicin: inhibitor of TOP2A, TOP2B; drug s of TOP2A, TOP2B
fleroxacin: inhibitor of TOP2A, TOP2B; drug s of TOP2A, TOP2B
SureCN4854498: inhibitor of TOP2A, TOP2B
coumermycin a1: inhibitor of TOP2A, TOP2B
3-(2,6-diphenylpyridin-4-yl)phenol: inhibitor of TOP2A, TOP2B
AGN-PC-07NHJ3: inhibitor of TOP2A, TOP2B
